GO term: cytoplasmic side of plasma membrane
Species: Xenopus laevis
Database: Gene Ontology annotations
Description: The leaflet of the plasma membrane that faces the cytoplasm, including any protein embedded in, attached to, or peripherally associated with it.
Identifier: GO:0009898
Synonyms: internal leaflet of plasma membrane; internal side of plasma membrane
Parent terms: is a cytoplasmic side of membrane; part of plasma membrane
Child terms with annotated genes: extrinsic component of cytoplasmic side of plasma membrane (24)
Aspect: cellular component
Evidence codes: IEA electronic annotation; ISS sequence or structural similarity

Genes annotated directly (2):
- gnaq.S (guanine nucleotide binding protein (G protein), q polypeptide S homeolog): located in, ISS; ISS PMID:19001095
- nphs2.L (NPHS2 podocin L homeolog): located in, IEA

Genes annotated directly: located in, ISS (5):
esyt2.L, esyt2.S, gnai1.S, gnai3.S, rgs1.L

Further genes annotated to more specific terms (24):
gngt1.L, gng3.S, gngt2l.S, gna11.S, gng8.L, gng12.S, gng10.S, gngt2l.L, gng12.L, gna11.L, gnaq.L, gng4.S, gng5.L, gng7.S, gng5.S, gng10.L, gna14.S, gnas.L, gng7.L, gng2.L, gnas.S, gng13.S, gng13.L, gngt1.S
